Organism: Homo sapiens
Source: Harmonizome dataset HMDB Metabolites of Enzymes
Set type: metabolite
Association: protein-metabolite associations by manual literature curation
Measurement: association by literature curation

Genes (88):
AADAT, AASS, ABAT, AGXT, AGXT2, ALDH18A1, ALDH4A1, ASNS, BCAT1, BCAT2, CAD, CTPS1, CTPS2, DNPEP, EARS2, ENPEP, EPRS1, FOLH1, FPGS, FTCD, GAD1, GAD2, GATB, GATC, GCLC,
GCLM, GFPT1, GFPT2, GGCX, GGT1, GGT2P, GGT3P, GGT5, GGT6, GGT7, GLS, GLS2, GLUD1, GLUD2, GLUL, GMPS, GOT1, GOT1L1, GOT2, GPT, GPT2, GRIA1, GRIA2, GRIK1, GRIK2,
GRIK3, GRIN1, GRIN2A, GRIN2B, GRIN2C, GRIN2D, GRIN3A, GRIN3B, GRM1, GRM4, GRM7, GRM8, GSR, GSS, KYAT1, KYAT3, LGSN, NADSYN1, NAGS, OAT, OPLAH, PFAS, PPAT, PSAT1, QRSL1,
RIMKLA, RIMKLB, SLC16A1, SLC16A10, SLC1A1, SLC1A2, SLC1A3, SLC1A6, SLC1A7, SLC25A18, SLC25A22, SLC7A11, TAT

Gene list: L-Glutamic acid
An optically active form of glutamic acid having L-configuration. (Chemical Entities of Biological Interest Ontology, CHEBI_16015)
Link: http://www.hmdb.ca/metabolites/HMDB00148
